Gene set: PRKD3
Species: Homo sapiens
Database: Harmonizome dataset PhosphoSitePlus Substrates of Kinases
Description: protein kinase D3. This gene belongs to the multigene protein kinase D family of serine/threonine kinases, which bind diacylglycerol and phorbol esters. Members of this family are characterized by an N-terminal regulatory domain comprised of a tandem repeat of cysteine-rich zinc-finger motifs and a pleckstrin domain. The C-terminal region contains the catalytic domain and is distantly related to calcium-regulated kinases. Catalytic activity of this enzyme promotes its nuclear localization. This protein has been implicated in a variety of functions including negative regulation of human airway epithelial barrier formation, growth regulation of breast and prostate cancer cells, and vesicle trafficking. [provided by RefSeq, Jan 2015] (NCBI Entrez Gene Database, 23683)
Link: http://www.ncbi.nlm.nih.gov/gene/23683
Set type: kinase
Association: substrate-kinase associations from low-throughput or high-throughput phosphoproteomics data
Measurement: association by data aggregation

Genes (3):
PRKD1, GIT1, HDAC5
